Monocarboxylic Acid Biosynthetic Process (GO:0072330)
Homo sapiens, Enrichr library GO Biological Process 2026

Set type: genes annotated to a Gene Ontology biological process
Resource: http://www.geneontology.org/

Genes (69):
ACSM4, PKM, ACSM5, CYP27A1, LIPC, XBP1, ACACB, FASN, PNLIPRP2, ELOVL4, ME3, OSBPL7, OSBP, ACMSD, CYP46A1, CYP7A1, ALDH1A3, ACSM3, PLA2G1B, ACSM2B, ACSM6, ACLY, HSD17B8, MLYCD, MCAT,
GATM, PARK7, CBR4, SCP2, VDAC1, ALDH1A2, PER2, AMACR, ACOT8, ABCD3, HSD3B7, SRR, HTD2, SLC27A2, ACSM2A, ACSF3, GAMT, OSBPL1A, CYP39A1, AKR1C4, LPL, OSBPL2, ABCB11, PKLR, SLC27A5,
BAAT, AKR1D1, CYP7B1, ACACA, PNLIPRP1, OSBPL9, CYP8B1, HSD17B10, OSBPL6, OXSM, SDS, OSBPL3, NDUFAB1, ACOX2, PNLIP, LIPG, PNLIPRP3, ACSM1, HOGA1
